Organism: Caenorhabditis elegans
Source: Gene Ontology annotations
Aspect: biological process
Evidence codes: IBA biological aspect of ancestor; IEA electronic annotation

Genes annotated directly (1):
- casy-1 (Calsyntenin C-terminal domain-containing protein;Secreted calsyntenin-1): involved in, IEA; IBA

Genes annotated directly: involved in, IEA (11):
- hmr-1 (Cadherin-related hmr-1)
- cdh-9 (Cadherin domain-containing protein)
- cdh-10 (Cadherin domain-containing protein)
- cdh-5 (Cadherin domain-containing protein)
- cdh-3 (Cadherin-3)
- fmi-1 (Cadherin EGF LAG seven-pass G-type receptor fmi-1)
- cdh-8 (Cadherin domain-containing protein)
- cdh-1 (Cadherin domain-containing protein)
- cdh-12 (Cadherin domain-containing protein)
- cdh-7 (Cadherin domain-containing protein)
- cdh-4 (Cadherin-4)

Genes annotated directly: involved in, IBA (11):
zig-11 igcm-3 rig-1 wrk-1 zig-3 rig-3 ncam-1 zig-1 rig-4 rig-6 F26E4.7

GO term: homophilic cell-cell adhesion
The attachment of an adhesion molecule in one cell to an identical molecule in an adjacent cell.
Identifier: GO:0007156
Parent terms: is a cell-cell adhesion
